positive regulation of podocyte apoptotic process (GO:1904635)
Mus musculus, miEAA, GO Annotations indirect mature

microRNAs (16):
- mmu-miR-140-5p
- mmu-miR-150-5p
- mmu-miR-185-5p
- mmu-miR-196a-5p
- mmu-miR-196b-5p
- mmu-miR-329-3p
- mmu-miR-3473a
- mmu-miR-362-3p
- mmu-miR-363-5p
- mmu-miR-466f-3p
- mmu-miR-466m-3p
- mmu-miR-466o-3p
- mmu-miR-546
- mmu-miR-696
- mmu-miR-876-3p
- mmu-miR-882
